GO term: catalase activity
Species: Candida tropicalis MYA-3404
Database: Gene Ontology annotations
Description: Catalysis of the reaction: 2 H2O2 = O2 + 2 H2O.
Identifier: GO:0004096
Synonyms: catalase reaction
Parent terms: is a peroxidase activity
Aspect: molecular function
Evidence codes: IEA electronic annotation

Genes annotated directly (1):
- CAT1 (catalase A): enables, IEA
